Organism: Candidozyma auris
Source: Gene Ontology annotations
Aspect: biological process
Evidence codes: IEA electronic annotation

Genes annotated directly (2):
- B9J08_000787: acts upstream of or within, IEA
- B9J08_002536: acts upstream of or within, IEA

Further genes annotated to more specific terms (2):
B9J08_002101, B9J08_003885

GO term: sphingolipid biosynthetic process
The chemical reactions and pathways resulting in the formation of sphingolipids, any of a class of lipids containing the long-chain amine diol sphingosine or a closely related base (a sphingoid).
Identifier: GO:0030148
Synonyms: sphingolipid anabolism; sphingolipid biosynthesis; sphingolipid formation; sphingolipid synthesis
Parent terms: is a sphingolipid metabolic process; is a lipid biosynthetic process
Child terms with annotated genes: glycosphingolipid biosynthetic process (1); ceramide biosynthetic process (1); sphingoid biosynthetic process (1)
